microRNA set: GO0050930 induction of positive chemotaxis
Species: Mus musculus
Database: miEAA, miRWalk GO mature

microRNAs (15):
mmu-miR-124-3p mmu-miR-140-5p mmu-miR-149-5p mmu-miR-150-5p mmu-miR-15a-5p mmu-miR-16-5p mmu-miR-17-5p mmu-miR-20b-5p mmu-miR-27b-3p mmu-miR-31-5p mmu-miR-340-5p mmu-miR-34b-5p mmu-miR-362-5p mmu-miR-9-5p mmu-miR-93-5p
